Organism: Drosophila melanogaster
Source: Gene Ontology annotations
Aspect: molecular function
Evidence codes: IBA biological aspect of ancestor; IEA electronic annotation; ISS sequence or structural similarity

Genes annotated directly (1):
- Kdsr: enables, IEA; ISS; IBA

GO term: 3-dehydrosphinganine reductase activity
Catalysis of the reaction: NADP+ + sphinganine = 3-dehydrosphinganine + H+ + NADPH.
Identifier: GO:0047560
Parent terms: is a oxidoreductase activity, acting on the CH-OH group of donors, NAD or NADP as acceptor
